Paroxysmal tachycardia, unspecified
Homo sapiens, Enrichr library PheWeb 2019

Set type: genes mapped to variants associated with a trait
Resource: http://pheweb.sph.umich.edu/

Genes (30):
EPHA7, LGALS3, CNTN5, NFE2L3, FARP1, LINC03122, GAS2L2, SGCG, FREM1, SAMD4A, GCH1, RYR3, AC092850.1, AFAP1L2, STMN2, MEF2A, NRXN1, GADL1, COQ8B, MAPK1IP1L, WHRN, FGF20, HLA-DRA, AMZ1, MCTP2,
ZNF385B, ENC1, KLHL13, PNPLA6, SRD5A3
